Organism: Homo sapiens
Source: DSigDB
Evidence: PubChem bioassay activity

Targets (2):
- FDPS (farnesyl diphosphate synthase)
- AASDHPPT (aminoadipate-semialdehyde dehydrogenase-phosphopantetheinyl transferase)

Compound: Zoledronic acid
